Organism: Mus musculus
Source: MSigDB 2026.2.Mm, GO biological process

Members (24):
- Anapc15 (anaphase promoting complex C subunit 15)
- Aurkb (aurora kinase B)
- Birc5 (baculoviral IAP repeat-containing 5)
- Ccnb1 (cyclin B1)
- Cdca8 (cell division cycle associated 8)
- Cdk5rap2 (CDK5 regulatory subunit associated protein 2)
- Dusp1 (dual specificity phosphatase 1)
- Dync1li1 (dynein cytoplasmic 1 light intermediate chain 1)
- Gen1 (GEN1, Holliday junction 5' flap endonuclease)
- Incenp (inner centromere protein)
- Knl1 (kinetochore scaffold 1)
- Lcmt1 (leucine carboxyl methyltransferase 1)
- Mad1l1 (MAD1 mitotic arrest deficient 1-like 1)
- Mad2l1 (MAD2 mitotic arrest deficient-like 1)
- Mad2l1bp (MAD2L1 binding protein)
- Ndc80 (NDC80 kinetochore complex component)
- Prap1 (proline-rich acidic protein 1)
- Prpf4b (pre-mRNA processing factor 4B)
- Ska1 (spindle and kinetochore associated complex subunit 1)
- Ska3 (spindle and kinetochore associated complex subunit 3)
- Tpr (translocated promoter region, nuclear basket protein)
- Usp44 (ubiquitin specific peptidase 44)
- Xrcc3 (X-ray repair complementing 3)
- Zwint (ZW10 interactor)

Gene set: GOBP_REGULATION_OF_SPINDLE_CHECKPOINT
regulation of spindle checkpoint
Exact source: GO:0090231
